Phenotype: Amplification of sexual behavior
Species: Homo sapiens
Database: Human Phenotype Ontology gene annotations
Description: An abnormal increase of libido (sexual desire), typically accompanied by a higher frequency of sexual activity compared to from a person's previous norm.
Identifier: HP:5200321
Synonyms: Hypersexuality; Increase in sexual behavior; Increased sexual behavior; Increased sexual behaviour
Parent terms: is a Abnormal change in sexual drive; is a Amplification of social interactions

Genes with this phenotype in their diseases (5):
- TRANK1 (tetratricopeptide repeat and ankyrin repeat containing 1): Kleine-Levin syndrome (ORPHA:33543, frequent)
- PTRHD1 (peptidyl-tRNA hydrolase domain containing 1): neurodevelopmental disorder with early-onset parkinsonism and behavioral abnormalities (OMIM:620747, 3/4)
- ATP7B (ATPase copper transporting beta): Wilson disease (ORPHA:905, very frequent)
- TDO2 (tryptophan 2,3-dioxygenase): familial hypertryptophanemia (OMIM:600627)
- GRN (granulin precursor): GRN-related frontotemporal lobar degeneration with Tdp43 inclusions (OMIM:607485)
